Hippocampus, Brain
Mus musculus, singleCellBase

Papers: DISC:a highly scalable and accurate inference of gene expression and structure for single-cell transcriptomes using semi-supervised deep learning
Tissue: Brain

Markers, PMID 32650816 (2):
Fn1 Tspan18
